Relations of Homo sapiens EZR in curated interaction databases, through Pathway Commons

EZR interacts with AAR2 (BioGRID) [PMID 28515276]; ABCC6 (BioGRID) [PMID 29704455]; ABCF2 (IntAct/BioGRID) [PMID 29568061]; ABI1 (IntAct/BioGRID) [PMID 29568061, 34079125]; ABI2 (IntAct/BioGRID) [PMID 29568061]; ABLIM1 (BioGRID) [PMID 34079125]; ABR (IntAct/BioGRID) [PMID 29568061]; ACAA2 (BioGRID) [PMID 26344197]; ACTB (BioGRID/HPRD) [PMID 7876308, 34079125]; ACTC1 (BioGRID/HPRD) [PMID 12271120, 30890647]; ACTN1 (IntAct/BioGRID) [PMID 22939629, 29568061]; ACTN4 (BioGRID) [PMID 34079125]; ACTR10 (IntAct/BioGRID) [PMID 29568061]; ADD3 (IntAct/BioGRID) [PMID 29568061]; ADORA2B (BioGRID/HPRD) [PMID 12080047]; ADRA1B (HPRD) [PMID 16352594]; AFDN (IntAct) [PMID 29568061]; AGR2 (BioGRID) [PMID 30575818]; AHCY (IntAct) [PMID 28877994]; AHCYL2 (IntAct/BioGRID) [PMID 29568061, 34079125]; AHNAK (IntAct/BioGRID) [PMID 14625392, 29568061]; AKAP12 (IntAct/BioGRID) [PMID 29568061, 34079125]; AKR1B1 (BioGRID) [PMID 26344197]; ANK2 (IntAct/BioGRID) [PMID 29568061]; ANK3 (IntAct/BioGRID) [PMID 29568061, 34079125].
EZR interacts with ANKRD26 (BioGRID) [PMID 34079125]; ANKRD28 (BioGRID) [PMID 34079125]; ANLN (BioGRID) [PMID 31586073]; ANXA13 (BioGRID) [PMID 29568061]; AP2A1 (IntAct/BioGRID) [PMID 29568061]; APBB1 (BioGRID) [PMID 34079125]; APC (BioGRID) [PMID 34079125]; APEX1 (BIND) [PMID 15674341]; ARF6 (HPRD) [PMID 16737952]; ARFGAP1 (IntAct/BioGRID) [PMID 29568061]; ARHGAP21 (BioGRID) [PMID 34079125]; ARHGAP24 (BioGRID) [PMID 36168627]; ARHGAP35 (IntAct/BioGRID) [PMID 29568061]; ARHGDIA (IntAct/BioGRID) [PMID 15659383, 20711218, 26344197]; ARHGDIB (HPRD) [PMID 9287351]; ARHGEF12 (BioGRID) [PMID 34079125]; ARHGEF15 (IntAct/BioGRID) [PMID 32203420]; ARPC3 (BioGRID) [PMID 22939629]; ASAP1 (IntAct/BioGRID) [PMID 29568061]; ASB6 (BioGRID) [PMID 22863883]; ATF2 (BIND) [PMID 15546613]; ATG16L1 (BioGRID) [PMID 30196744]; ATP1A1 (BioGRID) [PMID 34079125]; ATP2B1 (BioGRID) [PMID 34079125]; AURKA (BioGRID) [PMID 26344197].
EZR interacts with AURKB (BioGRID) [PMID 31586073]; B4GALT7 (IntAct/BioGRID) [PMID 26496610]; BAG1 (BioGRID) [PMID 34428256]; BAG3 (BioGRID) [PMID 23824909, 34079125]; BAIAP2L1 (IntAct/BioGRID) [PMID 29568061]; BAP1 (BioGRID) [PMID 35446349]; BASP1 (BioGRID) [PMID 34079125]; BCL11A (IntAct/BioGRID) [PMID 29568061]; BCR (IntAct/BioGRID) [PMID 29568061, 33961781, 34079125]; BECN1 (IntAct) [PMID 32814053]; BID (BioGRID) [PMID 15659383]; BIRC3 (BioGRID) [PMID 30948266]; BMI1 (IntAct/BioGRID) [PMID 34316702]; BRAF (BioGRID) [PMID 34079125]; BRCA1 (BioGRID) [PMID 21282464, 26831064]; BSG (BioGRID) [PMID 34079125]; C1orf198 (IntAct/BioGRID) [PMID 29568061, 34079125]; C2orf15 (IntAct) [PMID 32814053]; C6orf132 (IntAct/BioGRID) [PMID 29568061, 34079125]; CALD1 (BioGRID) [PMID 34079125]; CALR (BioGRID) [PMID 26344197]; CAPN1 (IntAct) [PMID 22805611]; CAPN6 (IntAct) [PMID 11285285]; CASK (IntAct/BioGRID) [PMID 29568061]; CASP10 (BioGRID) [PMID 15659383].
EZR interacts with CASP8 (BioGRID) [PMID 15659383]; CAST (IntAct/BioGRID) [PMID 29568061]; CBL (BioGRID) [PMID 36470425]; CCDC124 (IntAct/BioGRID) [PMID 29568061, 35831314]; CCDC18 (BioGRID) [PMID 34079125]; CCNF (BioGRID) [PMID 36114006]; CD151 (BioGRID) [PMID 35271311]; CD274 (BioGRID) [PMID 32941674]; CD44 (IntAct/BioGRID/HPRD) [PMID 12032545, 12370738, 20711218]; CDC42BPA (BioGRID) [PMID 34079125]; CDCA3 (BioGRID) [PMID 34079125]; CDH1 (BioGRID/HPRD) [PMID 10462524, 25468996]; CDK5 (HPRD) [PMID 12769842]; CFTR (IntAct/BioGRID/HPRD) [PMID 10893422, 26618866, 29924966, 31324722, 36012204]; CHMP4B (BioGRID) [PMID 31586073]; CIT (BioGRID) [PMID 31586073]; CLIC4 (BioGRID) [PMID 26344197]; CLIC5 (BioGRID/HPRD) [PMID 10793131]; CNOT8 (IntAct) [PMID 17353931]; COBL (IntAct/BioGRID) [PMID 29568061, 34079125]; COBLL1 (IntAct/BioGRID) [PMID 29568061, 34079125]; COMMD2 (BioGRID) [PMID 35831314]; CORO1C (BioGRID) [PMID 34079125]; CPNE1 (BioGRID) [PMID 35831314]; CRACD (IntAct/BioGRID) [PMID 29568061, 34079125].
EZR interacts with CROCC (BioGRID) [PMID 22863883]; CSK (IntAct) [PMID 15647376]; CTNNA1 (BioGRID) [PMID 34079125]; CTNNAL1 (BioGRID) [PMID 34079125]; CTNNB1 (BIND/BioGRID/HPRD) [PMID 10462524, 15735679]; CTNND1 (IntAct/BioGRID) [PMID 29568061, 34079125]; CTTN (IntAct) [PMID 28877994]; CUL3 (BioGRID) [PMID 35563538]; CUL7 (BioGRID) [PMID 24711643]; CXCR6 (BioGRID) [PMID 35271311]; CYFIP1 (IntAct/BioGRID) [PMID 29568061]; CYFIP2 (IntAct/BioGRID) [PMID 29568061]; CYLD (IntAct/BioGRID) [PMID 29568061, 31067453, 34079125]; DBN1 (BioGRID) [PMID 34079125]; DCAF8 (BioGRID) [PMID 35271311]; DCC (IntAct/BioGRID) [PMID 20434207]; DDR1 (IntAct) [PMID 22057045]; DDRGK1 (BioGRID) [PMID 32807901]; DDX18 (IntAct/BioGRID) [PMID 29568061]; DDX39B (BioGRID) [PMID 35973989]; DDX5 (BIND) [PMID 15660129]; DDX6 (IntAct/BioGRID) [PMID 29568061]; DEPDC1B (BioGRID) [PMID 34079125]; DGKQ (BioGRID) [PMID 22939629]; DIAPH3 (BioGRID) [PMID 34079125].
EZR interacts with DIP2B (IntAct/BioGRID) [PMID 29568061]; DLG1 (IntAct/BioGRID/HPRD) [PMID 11726633, 29568061, 34079125]; DLG5 (BioGRID) [PMID 34079125]; DNAAF11 (IntAct/BioGRID) [PMID 30021884]; DNM1L (IntAct/BioGRID) [PMID 29128334]; DOCK7 (IntAct/BioGRID) [PMID 29568061]; DSG2 (IntAct/BioGRID) [PMID 29568061, 34079125]; DST (IntAct/BioGRID) [PMID 29568061]; DTNA (BioGRID) [PMID 34079125]; DUSP6 (IntAct/BioGRID) [PMID 31980649]; DVL3 (IntAct/BioGRID) [PMID 29568061]; DYNC1I2 (BioGRID) [PMID 34079125]; DYNC1LI1 (BioGRID) [PMID 34079125]; E2F1 (BIND) [PMID 11799066, 11799067]; E2F4 (BIND) [PMID 11799066, 11799067, 15525513, 15782160]; ECD (IntAct/BioGRID) [PMID 29568061]; ECE2 (BioGRID) [PMID 26344197]; EEF1AKMT4 (BioGRID) [PMID 26344197]; EEF1AKMT4-ECE2 (BioGRID) [PMID 26344197]; EEF2K (IntAct/BioGRID) [PMID 29568061]; EFHD1 (IntAct/BioGRID) [PMID 29568061, 34079125]; EFNB1 (BioGRID) [PMID 34079125]; EFNB2 (BioGRID) [PMID 34079125]; EFTUD2 (BioGRID) [PMID 28515276]; EGFR (IntAct/BioGRID/HPRD) [PMID 1382070, 24658140, 31980649, 35384245].
EZR interacts with EGLN1 (IntAct/BioGRID) [PMID 29568061]; EHBP1 (IntAct/BioGRID) [PMID 29568061]; EIF2A (IntAct/BioGRID) [PMID 29568061]; EIF4G3 (IntAct/BioGRID) [PMID 29568061]; EIF5A2 (BioGRID) [PMID 26344197]; EIF5AL1 (BioGRID) [PMID 26344197]; ELAVL1 (BioGRID) [PMID 19322201]; ELP1 (IntAct/BioGRID) [PMID 29568061]; ELP3 (IntAct/BioGRID) [PMID 29568061]; EMC9 (BioGRID) [PMID 35271311]; ENAH (IntAct/BioGRID) [PMID 29568061]; ENO1 (BioGRID) [PMID 26344197]; ENO2 (BioGRID) [PMID 24981860, 26344197]; ENTR1 (BioGRID) [PMID 34079125]; EP300 (BIND) [PMID 11314031]; EPB41 (IntAct/BioGRID) [PMID 29568061]; EPB41L1 (IntAct/BioGRID) [PMID 29568061]; EPB41L5 (BioGRID) [PMID 34079125]; EPHA2 (IntAct/BioGRID) [PMID 29568061, 34079125]; ERBB2 (IntAct/BioGRID) [PMID 24658140, 27029001]; ERBB3 (IntAct/BioGRID) [PMID 31980649]; ERBIN (IntAct/BioGRID) [PMID 29568061, 34079125]; ESR2 (BioGRID) [PMID 29509190]; EZH2 (BioGRID) [PMID 36517590]; FABP5 (BioGRID) [PMID 26344197].
EZR interacts with FADD (IntAct/BioGRID) [PMID 15659383, 21183682, 25241761]; FAM131B (BioGRID) [PMID 34079125]; FAM135A (IntAct/BioGRID) [PMID 29568061]; FAM53B (BioGRID) [PMID 27173435]; FANCD2 (BioGRID) [PMID 31180492]; FARSB (IntAct/BioGRID) [PMID 29568061]; FAS (BioGRID/HPRD) [PMID 14676203, 15659383]; FASLG (BioGRID/HPRD) [PMID 11013215, 15659383]; FBXO43 (BioGRID) [PMID 34645483]; FBXO6 (BioGRID) [PMID 22268729]; FCHO2 (IntAct/BioGRID) [PMID 29568061]; FERMT2 (IntAct/BioGRID) [PMID 29568061, 34079125]; FES (IntAct) [PMID 18046454]; FGFR1 (IntAct/BioGRID) [PMID 35384245]; FGFR4 (IntAct/BioGRID) [PMID 35384245]; FH (BioGRID) [PMID 22863883]; FKBP9 (BioGRID) [PMID 22863883]; FLOT2 (BioGRID) [PMID 34079125]; FN1 (BioGRID) [PMID 19738201]; FOXA1 (BioGRID) [PMID 27926873]; FRS2 (BioGRID) [PMID 34079125]; FSHR (IntAct) [PMID 21849478]; FTSJ3 (IntAct/BioGRID) [PMID 29568061]; GAB1 (IntAct/BioGRID) [PMID 29568061, 34079125]; GABARAPL1 (IntAct) [PMID 20562859].
EZR interacts with GABARAPL2 (IntAct/BioGRID) [PMID 17353931]; GBF1 (BioGRID) [PMID 31519766]; GDI2 (BioGRID) [PMID 26344197]; GNPDA1 (BioGRID) [PMID 22863883]; GOLGA3 (BioGRID) [PMID 34079125]; GOLGB1 (IntAct/BioGRID) [PMID 29568061]; GOT1 (BioGRID) [PMID 33961781]; GPRIN1 (IntAct/BioGRID) [PMID 29568061, 34079125]; GPX4 (BioGRID) [PMID 26344197]; GRB2 (IntAct) [PMID 21706016]; GTF3C4 (BioGRID) [PMID 22863883]; GZMM (BioGRID) [PMID 18523284]; H2AZ1 (BioGRID) [PMID 22863883]; H3-3A (BioGRID) [PMID 34079125]; H3-3B (BioGRID) [PMID 34079125]; H4C1 (BIND) [PMID 15688035]; H4C11 (BIND) [PMID 15688035]; H4C12 (BIND) [PMID 15688035]; H4C13 (BIND) [PMID 15688035]; H4C14 (BIND) [PMID 15688035]; H4C15 (BIND) [PMID 15688035]; H4C16 (BIND) [PMID 15688035]; H4C2 (BIND) [PMID 15688035]; H4C3 (BIND) [PMID 15688035]; H4C4 (BIND) [PMID 15688035].
EZR interacts with H4C5 (BIND) [PMID 15688035]; H4C6 (BIND) [PMID 15688035]; H4C8 (BIND) [PMID 15688035]; H4C9 (BIND) [PMID 15688035]; HADHB (BioGRID) [PMID 31536960]; HAUS6 (IntAct/BioGRID) [PMID 29568061]; HDAC1 (BIND/IntAct/BioGRID) [PMID 15674334, 29568061]; HEXA (BioGRID) [PMID 22863883]; HEXB (BioGRID) [PMID 22863883]; HEY1 (BioGRID) [PMID 27129302]; HGS (IntAct/BioGRID) [PMID 29568061]; HLA-A (BioGRID) [PMID 34079125]; HLA-B (IntAct/BioGRID) [PMID 17353931]; HMCES (BioGRID) [PMID 35831314]; HNRNPA1L2 (BioGRID) [PMID 34079125]; HNRNPD (BioGRID) [PMID 35831314]; HNRNPH1 (BioGRID) [PMID 26760575]; HSD17B10 (BioGRID) [PMID 26344197]; HSPA1A (IntAct/BioGRID) [PMID 29568061, 32687490]; HSPA1B (BioGRID) [PMID 29568061, 32687490]; HSPA4 (BioGRID) [PMID 26344197]; HSPA4L (BioGRID) [PMID 26344197]; HSPA7 (BioGRID) [PMID 29568061, 32687490]; HSPA8 (BioGRID) [PMID 32687490]; HSPE1 (BioGRID) [PMID 26344197].
EZR interacts with HSPH1 (BioGRID) [PMID 26344197]; HTT (IntAct) [PMID 17500595, 32814053]; ICAM1 (BioGRID/HPRD) [PMID 9705328]; ICAM2 (BioGRID/HPRD) [PMID 9705328]; ICAM3 (BioGRID/HPRD) [PMID 9705328, 11784723]; ICAM5 (IntAct/BioGRID) [PMID 29568061]; IFT74 (BioGRID) [PMID 34079125]; IKBKE (IntAct) [PMID 17353931]; INA (BioGRID) [PMID 34079125]; IPO5 (BioGRID) [PMID 22863883]; IQGAP1 (BioGRID) [PMID 10793131]; IRS2 (BioGRID) [PMID 34079125]; ISG15 (BioGRID) [PMID 16009940]; ISYNA1 (IntAct/BioGRID) [PMID 26344197, 29568061]; ITGB1 (BioGRID) [PMID 34079125]; ITSN1 (IntAct/BioGRID) [PMID 29568061, 32203420]; ITSN2 (IntAct/BioGRID) [PMID 29568061]; JMY (BioGRID) [PMID 34079125]; JUN (BIND/IntAct) [PMID 15546613, 25609649]; KANK2 (BioGRID) [PMID 34079125]; KARS1 (IntAct/BioGRID) [PMID 29568061]; KCNK3 (IntAct) [PMID 36012204]; KDM5A (BIND) [PMID 15949438]; KIAA1549 (BioGRID) [PMID 34079125]; KIAA1671 (BioGRID) [PMID 34079125].
EZR interacts with KIDINS220 (BioGRID) [PMID 34079125]; KIF14 (BioGRID) [PMID 31586073]; KIF15 (BioGRID) [PMID 34079125]; KIF5C (IntAct/BioGRID) [PMID 29568061]; KIRREL3 (IntAct) [PMID 34799561]; KLC4 (IntAct/BioGRID) [PMID 29568061]; KRT8 (BioGRID) [PMID 25113562]; L1CAM (BIND/BioGRID/HPRD) [PMID 12070130, 15647482, 22846990]; LASP1 (BioGRID) [PMID 25982273]; LCK (HPRD) [PMID 1382070]; LCP1 (BioGRID) [PMID 26344197]; LGALS9 (BioGRID) [PMID 31995728]; LIMA1 (BioGRID) [PMID 34079125]; LIMCH1 (IntAct/BioGRID) [PMID 29568061, 34079125]; LIN7C (IntAct/BioGRID) [PMID 29568061]; LMO7 (BioGRID) [PMID 34079125]; LOXL2 (BioGRID) [PMID 31409639]; LPP (BioGRID) [PMID 34079125]; LRBA (IntAct/BioGRID) [PMID 29568061]; LSM1 (IntAct/BioGRID) [PMID 29568061]; LSR (BioGRID) [PMID 34079125]; LUZP1 (BioGRID) [PMID 34079125]; LYAR (IntAct/BioGRID) [PMID 29568061]; LZTFL1 (IntAct/BioGRID) [PMID 29568061]; MACF1 (BioGRID) [PMID 34079125].
EZR interacts with MACROD2 (IntAct/BioGRID) [PMID 29568061]; MAP3K7 (IntAct/BioGRID) [PMID 29568061, 32707033]; MAPK10 (IntAct/BioGRID) [PMID 23602568, 32707033]; MAPK8 (BioGRID) [PMID 15659383]; MAPT (IntAct/BioGRID) [PMID 29568061, 35063084]; MARK2 (BioGRID) [PMID 34079125]; MARK3 (BioGRID) [PMID 34079125]; MB21D2 (BioGRID) [PMID 34079125]; MC1R (BioGRID) [PMID 22863883]; MCC (IntAct/BioGRID) [PMID 17353931, 19555689]; MCM2 (BioGRID) [PMID 25963833]; MDM2 (IntAct/BioGRID) [PMID 20195357]; MED1 (BIND) [PMID 15989967]; MED21 (BIND) [PMID 15989967]; MIER1 (IntAct) [PMID 32814053]; MINK1 (BioGRID) [PMID 34079125]; MISP (IntAct/BioGRID) [PMID 28514442, 32296183, 33961781]; MITF (BIND) [PMID 15716956]; MME (BioGRID) [PMID 20957047]; MOB3C (BioGRID) [PMID 37536630]; MPP3 (IntAct/BioGRID) [PMID 21988832]; MPRIP (IntAct/BioGRID) [PMID 29568061, 34079125]; MRPL12 (IntAct/BioGRID) [PMID 28514442, 33961781]; MSN (IntAct/BioGRID/HPRD) [PMID 7579708, 8248180, 15096511, 15659383, 26496610, 29568061 and 4 more]; MTMR1 (IntAct/BioGRID) [PMID 29568061].
EZR interacts with MYC (BIND) [PMID 15856024]; MYH13 (IntAct/BioGRID) [PMID 29568061]; MYLK (IntAct/BioGRID) [PMID 32707033]; MYLK4 (IntAct/BioGRID) [PMID 32707033]; MYO1B (IntAct/BioGRID) [PMID 29568061, 34079125]; MYO5C (BioGRID) [PMID 34079125]; MYO6 (IntAct/BioGRID) [PMID 29568061]; NAPA (IntAct) [PMID 28877994]; NAPG (IntAct) [PMID 28877994]; NBEA (BioGRID) [PMID 34079125]; NCKAP1 (IntAct/BioGRID) [PMID 29568061]; NDN (IntAct/BioGRID) [PMID 32529326]; NDRG1 (IntAct/BioGRID) [PMID 29568061]; NEBL (BioGRID) [PMID 34079125]; NEDD4 (IntAct/BioGRID) [PMID 24981860, 30385740]; NEK7 (IntAct/BioGRID) [PMID 32707033]; NEMF (BioGRID) [PMID 35271311]; NF2 (BIND/BioGRID/HPRD) [PMID 10036239, 17891137]; NHERF1 (IntAct/BioGRID/HPRD) [PMID 9314537, 11285285, 11684085, 15020681, 20937695, 23414517 and 4 more]; NHERF2 (IntAct/BioGRID/HPRD) [PMID 9748260, 12080047, 23414517, 33961781]; NIBAN2 (IntAct/BioGRID) [PMID 29568061, 34079125]; NMT1 (IntAct/BioGRID) [PMID 29568061]; NOLC1 (IntAct/BioGRID) [PMID 26496610]; NOTCH2 (IntAct/BioGRID) [PMID 29568061, 34079125]; NTRK1 (BioGRID) [PMID 25921289].
EZR interacts with NUMB (IntAct/BioGRID) [PMID 29568061, 34079125]; NUMBL (IntAct/BioGRID) [PMID 29568061, 34079125]; NUP107 (IntAct/BioGRID) [PMID 29568061]; NUPR1 (BioGRID) [PMID 32780723]; OAT (BioGRID) [PMID 26344197]; OBSL1 (BioGRID) [PMID 24711643]; OCLN (BioGRID) [PMID 34079125]; OCRL (IntAct/BioGRID) [PMID 29568061]; OGA (IntAct/BioGRID) [PMID 29568061]; OGFOD1 (BioGRID) [PMID 22863883]; OTUB1 (IntAct) [PMID 26752685]; P4HB (BioGRID) [PMID 26344197]; PACSIN2 (IntAct/BioGRID) [PMID 29568061]; PAK4 (IntAct/BioGRID) [PMID 29568061, 34079125]; PALLD (BioGRID/HPRD) [PMID 1159819, 11598191]; PALM2AKAP2 (IntAct/BioGRID) [PMID 29568061, 34079125]; PALMD (IntAct/BioGRID) [PMID 29568061]; PALS1 (IntAct) [PMID 34799561]; PARG (IntAct/BioGRID) [PMID 29568061]; PAX3 (BIND) [PMID 15688035]; PCBP2 (IntAct/BioGRID) [PMID 29568061]; PCDH7 (BioGRID) [PMID 36762613]; PDCD10 (BioGRID) [PMID 22863883]; PDCD6IP (BioGRID) [PMID 22863883]; PDLIM1 (IntAct/BioGRID) [PMID 29568061].
EZR interacts with PDXK (BioGRID) [PMID 26344197]; PDZD8 (BioGRID) [PMID 35271311]; PDZK1 (BioGRID) [PMID 35831314]; PEAK1 (IntAct/BioGRID) [PMID 29568061, 34079125]; PER2 (BioGRID) [PMID 35122331]; PGAM5 (IntAct/BioGRID) [PMID 29568061]; PGD (BioGRID) [PMID 26344197]; PHACTR4 (IntAct/BioGRID) [PMID 29568061, 34079125]; PHB1 (BioGRID) [PMID 27025967]; PHGDH (IntAct) [PMID 28877994]; PHLPP2 (IntAct/BioGRID) [PMID 19615732]; PI4KA (BioGRID) [PMID 34079125]; PIH1D1 (BioGRID) [PMID 28515276]; PIK3R1 (IntAct/BioGRID/HPRD) [PMID 10377409]; PINK1 (BioGRID) [PMID 31300519]; PINX1 (IntAct) [PMID 17353931]; PKN2 (IntAct/BioGRID) [PMID 29568061]; PLCB3 (IntAct) [PMID 11285285]; PLEKHA1 (IntAct/BioGRID) [PMID 29568061]; PLEKHA5 (BioGRID) [PMID 34079125]; PLEKHA7 (IntAct) [PMID 28877994]; PLS1 (IntAct/BioGRID) [PMID 26344197, 29568061]; PLS3 (IntAct/BioGRID) [PMID 26344197, 29568061]; PMAIP1 (BioGRID) [PMID 32913203]; PML (BioGRID) [PMID 34795231].
EZR interacts with PODXL (BioGRID) [PMID 30385740]; POLDIP3 (IntAct/BioGRID) [PMID 29568061]; POLR2A (BIND) [PMID 15899964]; POLRMT (BIND) [PMID 16079853]; PPA2 (BioGRID) [PMID 26344197]; PPFIBP1 (BioGRID) [PMID 34079125]; PPL (BioGRID) [PMID 14625392]; PPME1 (BioGRID) [PMID 26499835]; PPP1R18 (BioGRID) [PMID 34079125]; PPP1R8 (BioGRID) [PMID 35831314]; PPP1R9A (BioGRID) [PMID 34079125]; PPP1R9B (IntAct/BioGRID) [PMID 29568061, 34079125]; PPP6R1 (BioGRID) [PMID 34079125]; PRKAB1 (IntAct/BioGRID) [PMID 17353931]; PRKAR2A (BIND/HPRD) [PMID 10799517, 12080047]; PRKCA (BioGRID/HPRD) [PMID 11387207, 31409639]; PRKCZ (IntAct/BioGRID) [PMID 32707033]; PRKD2 (IntAct/BioGRID) [PMID 32707033]; PRKN (IntAct/BioGRID) [PMID 25959826]; PRMT7 (IntAct/BioGRID) [PMID 29568061]; PRNP (IntAct/BioGRID) [PMID 29791485]; PROSER2 (BioGRID) [PMID 34079125]; PRPF8 (BioGRID) [PMID 28515276]; PRX (BioGRID) [PMID 14625392]; PTK2 (BioGRID/HPRD) [PMID 11468295].
EZR interacts with PTPN12 (IntAct/BioGRID) [PMID 31980649]; PTPN14 (BioGRID) [PMID 34079125]; PTPRC (HPRD) [PMID 12560083]; PTPRQ (IntAct) [PMID 27173435]; PYGL (BioGRID) [PMID 22863883]; R3HCC1L (IntAct/BioGRID) [PMID 29568061]; RABEP1 (IntAct/BioGRID) [PMID 29568061]; RAC1 (IntAct/BioGRID) [PMID 31980649]; RAI14 (IntAct/BioGRID) [PMID 29568061, 34079125]; RAP1GDS1 (BioGRID) [PMID 34079125]; RAPH1 (BioGRID) [PMID 34079125]; RASAL2 (BioGRID) [PMID 34079125]; RB1 (BIND) [PMID 15716956, 15949438]; RBL2 (BIND) [PMID 15525513, 15949438]; RBM39 (BioGRID) [PMID 28302793]; RCN1 (BioGRID) [PMID 26344197]; RDX (IntAct/BioGRID/HPRD) [PMID 9501018, 15096511, 22939629, 23414517, 26496610, 29568061 and 3 more]; REPS1 (BioGRID) [PMID 34079125]; RFLNB (IntAct/BioGRID) [PMID 29568061]; RHOA (BioGRID) [PMID 15659383]; RHOBTB1 (BIND) [PMID 15949438]; RIC8A (BioGRID) [PMID 22863883]; RICTOR (BioGRID) [PMID 35973513]; RIPK2 (IntAct) [PMID 17353931]; ROCK1 (HPRD) [PMID 11387207].
EZR interacts with RPA3 (IntAct/BioGRID) [PMID 29568061]; RPL32 (IntAct/BioGRID) [PMID 29568061]; RPN1 (IntAct) [PMID 28877994]; RPRD1B (IntAct) [PMID 28877994]; RPS13 (IntAct/BioGRID) [PMID 29568061]; RPSA (IntAct) [PMID 28877994]; RRBP1 (IntAct) [PMID 28877994]; RSPH1 (IntAct) [PMID 35914814]; RSPRY1 (IntAct) [PMID 28877994]; RTN1 (BioGRID) [PMID 34079125]; RUNX1 (BioGRID) [PMID 28533407]; S100A2 (IntAct) [PMID 31837246]; S100A4 (IntAct) [PMID 31837246]; S100P (BioGRID/HPRD) [PMID 12808036]; SAFB (IntAct) [PMID 28877994]; SCARNA22 (BioGRID) [PMID 22751105]; SCRIB (IntAct/BioGRID) [PMID 29568061, 34079125]; SCYL3 (IntAct/BioGRID/HPRD) [PMID 12651155, 32707033, 34079125]; SDC2 (BioGRID/HPRD) [PMID 10704377]; SDC4 (IntAct) [PMID 28877994]; SEC13 (IntAct) [PMID 28877994]; SEC16A (IntAct/BioGRID) [PMID 29568061]; SEC23A (IntAct) [PMID 28877994]; SEC23B (IntAct) [PMID 28877994]; SEC24C (IntAct) [PMID 28877994].
EZR interacts with SEH1L (IntAct) [PMID 28877994]; SEL1L2 (IntAct/BioGRID) [PMID 29568061]; SELL (BioGRID/HPRD) [PMID 11706008]; SELP (BioGRID/HPRD) [PMID 10733515]; SEMA7A (IntAct) [PMID 28877994]; SEPHS1 (IntAct) [PMID 28877994]; SEPTIN2 (IntAct) [PMID 28877994]; SEPTIN6 (IntAct/BioGRID) [PMID 29568061]; SEPTIN7 (IntAct) [PMID 28877994]; SEPTIN8 (IntAct/BioGRID) [PMID 29568061]; SEPTIN9 (BioGRID) [PMID 34079125]; SERPINH1 (IntAct) [PMID 28877994]; SET (IntAct) [PMID 28877994]; SETD1A (IntAct) [PMID 28877994]; SF1 (IntAct) [PMID 28877994]; SFPQ (IntAct) [PMID 28877994]; SGF29 (IntAct) [PMID 28877994]; SGK1 (IntAct) [PMID 17353931]; SGTA (IntAct) [PMID 28877994]; SH2D3C (IntAct/BioGRID) [PMID 31980649]; SH2D4A (IntAct/BioGRID) [PMID 29568061]; SH3D19 (BioGRID) [PMID 34079125]; SH3GL1 (IntAct) [PMID 28877994]; SH3GLB2 (IntAct/BioGRID) [PMID 29568061]; SH3KBP1 (IntAct) [PMID 28877994].
EZR interacts with SHC1 (IntAct/BioGRID) [PMID 29568061]; SHKBP1 (IntAct) [PMID 28877994]; SHMT2 (BioGRID) [PMID 26344197]; SIPA1L3 (IntAct) [PMID 28877994]; SIRT2 (IntAct/BioGRID) [PMID 29568061]; SKA2 (IntAct/BioGRID) [PMID 29568061]; SLAIN2 (BioGRID) [PMID 34079125]; SLBP (IntAct) [PMID 28877994]; SLC12A2 (IntAct/DIP/BioGRID) [PMID 22570591, 24555568, 34079125]; SLC1A5 (BioGRID) [PMID 34079125]; SLC25A5 (IntAct/BioGRID) [PMID 29568061]; SLC26A4-AS1 (BioGRID) [PMID 32939012]; SLC29A1 (BioGRID) [PMID 34079125]; SLC38A2 (BioGRID) [PMID 34079125]; SLC39A14 (BioGRID) [PMID 34079125]; SLC39A6 (BioGRID) [PMID 34079125]; SLC3A2 (BioGRID) [PMID 34079125]; SLC4A7 (BioGRID) [PMID 34079125]; SLC6A15 (BioGRID) [PMID 34079125]; SLC6A8 (BioGRID) [PMID 34079125]; SLC7A5 (BioGRID) [PMID 34079125]; SLC9A1 (HPRD) [PMID 15096511]; SLX9 (IntAct/BioGRID) [PMID 29568061]; SMARCA4 (BIND) [PMID 15780937]; SMN1 (IntAct) [PMID 28877994].
EZR interacts with SMN2 (IntAct) [PMID 28877994]; SMTN (IntAct) [PMID 28877994]; SNAP23 (BioGRID) [PMID 34079125]; SNCA (BioGRID) [PMID 36634849]; SNRNP70 (IntAct) [PMID 28877994]; SNTB1 (IntAct/BioGRID) [PMID 29568061]; SNTB2 (IntAct/BioGRID) [PMID 29568061]; SNW1 (IntAct) [PMID 28877994]; SNX6 (IntAct/BioGRID) [PMID 29568061]; SNX9 (IntAct) [PMID 28877994]; SOCS2 (BioGRID) [PMID 28883622]; SORBS1 (IntAct/BioGRID) [PMID 28877994, 29568061, 34079125]; SORBS2 (IntAct) [PMID 28877994]; SOX2 (BioGRID) [PMID 34732716]; SP1 (BIND) [PMID 11314031, 15674334]; SP3 (BIND) [PMID 11314031]; SPINT1 (IntAct) [PMID 28877994]; SPN (BioGRID/HPRD) [PMID 9616160]; SPTA1 (BioGRID) [PMID 14625392]; SPTAN1 (IntAct/BioGRID) [PMID 28877994, 34079125]; SPTBN1 (IntAct) [PMID 28877994]; SQSTM1 (IntAct) [PMID 28877994]; SRC (IntAct) [PMID 28877994]; SRGAP2 (IntAct/BioGRID) [PMID 29568061]; SRP68 (IntAct/BioGRID) [PMID 29568061].
EZR interacts with SRP72 (IntAct/BioGRID) [PMID 29568061]; SRRM2 (IntAct) [PMID 28877994]; SRRT (IntAct) [PMID 28877994]; SSR1 (IntAct) [PMID 28877994]; STAU2 (BioGRID) [PMID 34079125]; STIP1 (BioGRID) [PMID 26344197]; STK10 (BioGRID) [PMID 34079125]; STOML2 (IntAct) [PMID 28877994]; STON2 (IntAct) [PMID 28877994]; SUMO2 (BioGRID) [PMID 32786267]; SVIL (IntAct/BioGRID) [PMID 29568061, 34079125]; SWAP70 (IntAct/BioGRID) [PMID 29568061]; SYAP1 (IntAct/BioGRID) [PMID 29568061]; SYK (BIND) [PMID 12387735]; SYNJ1 (BioGRID) [PMID 34079125]; TAB1 (IntAct/BioGRID) [PMID 29568061]; TAF1 (BIND) [PMID 15899964]; TAF4B (BIND) [PMID 15601843]; TAGLN2 (BioGRID) [PMID 26344197]; TANC1 (BioGRID) [PMID 34079125]; TBC1D10A (IntAct/HPRD) [PMID 11285285, 20937695]; TBR1 (IntAct/BioGRID) [PMID 29568061]; TCHH (IntAct/BioGRID) [PMID 29568061]; TDRD3 (BioGRID) [PMID 34079125]; THAP3 (IntAct) [PMID 32814053].
EZR interacts with TIE1 (IntAct/BioGRID) [PMID 29568061]; TIMM13 (IntAct/BioGRID) [PMID 26496610]; TIMM44 (IntAct/BioGRID) [PMID 29568061]; TIPARP (BioGRID) [PMID 35439318]; TJP1 (BioGRID) [PMID 34079125]; TKT (BioGRID) [PMID 26344197]; TMEM8B (HPRD) [PMID 15498789]; TNFRSF10B (BioGRID) [PMID 15659383]; TNFRSF1A (BioGRID) [PMID 15659383]; TNIK (IntAct/BioGRID) [PMID 29568061]; TNKS1BP1 (IntAct/BioGRID) [PMID 29568061, 34079125]; TP53 (BIND/BioGRID) [PMID 15660129, 15674334, 15856012, 15989967, 16009130, 32807901]; TP63 (BIND) [PMID 15856012]; TP73 (BIND) [PMID 15856012, 15893728]; TPD52 (BioGRID) [PMID 26344197]; TPD52L2 (BioGRID) [PMID 26344197]; TRAF6 (IntAct) [PMID 17353931]; TRAPPC1 (IntAct/BioGRID) [PMID 29568061]; TRAPPC10 (IntAct/BioGRID) [PMID 29568061]; TRAPPC9 (IntAct/BioGRID) [PMID 29568061]; TREML1 (BioGRID) [PMID 33961781]; TRIM25 (BioGRID) [PMID 29117863]; TRIM33 (BioGRID) [PMID 36261009]; TRIM67 (BioGRID) [PMID 36215168]; TRIOBP (IntAct/BioGRID) [PMID 29568061].
EZR interacts with TRMT112 (IntAct/BioGRID) [PMID 29568061]; TRNT1 (BioGRID) [PMID 22863883]; TSC1 (BIND/BioGRID/HPRD) [PMID 10806479]; TSPAN33 (IntAct/BioGRID) [PMID 28514442]; TXNRD2 (BioGRID) [PMID 26344197]; U2AF2 (BioGRID) [PMID 26641092]; UBA1 (BioGRID) [PMID 22863883]; UBE2R2 (BioGRID) [PMID 22863883]; UCHL3 (BioGRID) [PMID 26344197]; USP1 (IntAct/BioGRID) [PMID 23414517]; USP47 (IntAct/BioGRID) [PMID 29568061]; UTRN (IntAct/BioGRID) [PMID 29568061, 34079125]; VANGL1 (BioGRID) [PMID 34079125]; VANGL2 (BioGRID) [PMID 34079125]; VCAM1 (BioGRID/HPRD) [PMID 12082081]; VCP (BioGRID) [PMID 35562734]; VDAC1 (BioGRID) [PMID 31536960]; VDAC2 (BioGRID) [PMID 31536960]; VHL (IntAct) [PMID 17353931]; VIRMA (BioGRID) [PMID 29507755]; VPS11 (BioGRID) [PMID 21148287]; WASF2 (IntAct/BioGRID) [PMID 29568061]; WASHC2A (IntAct/BioGRID) [PMID 29568061]; WASHC5 (IntAct/BioGRID) [PMID 29568061]; WDR1 (BioGRID) [PMID 26344197].
EZR interacts with WDR37 (IntAct/BioGRID) [PMID 30021884]; WDR44 (IntAct/BioGRID) [PMID 29568061]; WDR45 (IntAct/BioGRID) [PMID 29568061]; WFDC1 (IntAct/BioGRID) [PMID 21988832]; WWOX (HPRD) [PMID 16438931]; WWP1 (BioGRID) [PMID 22629406]; XPNPEP1 (BioGRID) [PMID 22863883]; YES1 (BioGRID) [PMID 34079125]; YKT6 (BioGRID) [PMID 34079125]; YWHAZ (IntAct) [PMID 15161933]; ZBTB17 (BIND) [PMID 15856024, 16142238]; ZC3H15 (IntAct/BioGRID) [PMID 29568061]; ZDHHC5 (BioGRID) [PMID 34079125]; ZFP36L2 (BioGRID) [PMID 29449217]; ZNF622 (BioGRID) [PMID 33961781]; ZRANB1 (BioGRID) [PMID 35944360]; ZSWIM2 (IntAct/BioGRID) [PMID 30021884].
EZR is in a complex with CFTR (CORUM) [PMID 16129695]; CLIC5 (CORUM) [PMID 20335315]; IQCJ-SCHIP1 (CORUM) [PMID 25807495]; NHERF1 (CORUM) [PMID 16129695, 20237154, 22628548]; NHERF2 (CORUM) [PMID 25807495]; PDZK1 (CORUM) [PMID 20237154]; PODXL (CORUM) [PMID 20335315]; SCHIP1 (CORUM) [PMID 25807495]; SLC34A1 (CORUM) [PMID 22628548].